PMC4130654 F1
Homo sapiens, Enrichr library PFOCR Pathways 2023

Study: PMC4130654
Set type: genes read from a pathway figure of a published paper
Resource: https://pfocr.wikipathways.org/

Genes (12):
DEPTOR, RHEB, TSC1, SGK1, MTOR, PDK2, RAC1, PTEN, TSC2, MLST8, PDK1, RICTOR
